Relations of Homo sapiens FMC1 in MSigDB transcription factor motif sets, through Pathway Commons

FMC1 has its expression controlled by CREB1; FOXN1; NRF1.